Organism: Homo sapiens
Source: Enrichr library Orphanet Augmented 2021
Set type: genes associated with a disease
Resource: http://www.orphadata.org/

Genes (102):
ABCF2, ALG8, ALKBH2, APTX, BCCIP, BMS1, BRIX1, C1QBP, C5orf34, CCT2, CCT3, CCT5, CCT6A, CCT7, CCT8, CDC23, CENPW, CHCHD3, CIP2A, CLNS1A, CPSF3, CSE1L, CSTF2, CTPS1, DKC1,
DNAJC9, EBNA1BP2, EEF1E1, EIF2B3, FARSB, FEN1, GART, GMNN, GNL3, GPATCH4, HDAC8, HSPD1, ILF2, INTS13, INTS7, KNSTRN, KPNA2, LAS1L, LTV1, MCM3, MIS18A, MRPL3, MRPL39, MRPS9, NAT10,
NME1, NOL10, NOLC1, NONO, NOP16, NOP56, NOP58, NPM1, NUCLEOLIN, OLA1, PA2G4, PAICS, PAK1IP1, PARP2, PDCD2L, PDCD5, PDHA1, POLA1, POP1, PPAT, PPIH, PPIL1, PRIM1, PSMD14, PSMG1,
RAN, RANBP1, RBBP7, RFC3, RFC4, RFC5, RNASEH2A, RPF2, RRM1, RUVBL1, SAAL1, SF3A3, SNRPA1, SPDL1, SSBP1, SSRP1, SUPT16H, TBCE, TIMM8A, TIPIN, TRAIP, TSR1, TUBG1, UBE2T, UTP14A,
UTP4, XRCC6

Gene list: Wilson-Turner syndrome ORPHA:3459
